Organism: Homo sapiens
Source: TFLink, small- and large-scale evidence (part 3 of 4)

Targets, continued:
TOP2B, TLCD4, MAPK14, HOXB5, HOXC4, EXO1, GPR55, ZNF816, AP4E1, SIGIRR, DCLRE1B, EPS15, PCNX4, ALOX12B, FCAMR, LRRC25, GPR137, MSL1, THUMPD1, PSMC1, C8orf44, PBX3, ELMO2, SLAIN2, ZFP3,
SURF2, ZNF136, CFAP20, MBD4, CDKN3, EIF4A2, TADA2B, KPNB1, ZNF708, IFT25, CS, WNK3, RAPGEF2, VEGFA, BCOR, PANK2, CDC40, ARHGAP1, METTL17, AP2A2, PAFAH1B2, NOL3, KCTD14, SPRY4, PLA2G2C,
GPM6B, ATP5MC3, PFAS, GDF10, DYNC1I1, IL10, PDCD4, SSBP2, NKPD1, MSS51, LOC102724560, TCP11L1, PTGR2, EIF2B4, ATL3, CDKL2, PIP5K1B, RIMS2, ZFTRAF1, YWHAG, HLX, ZNF407, MED27, GOSR2, RGL4,
RCOR3, ZNF615, HBEGF, GFRA3, DLG2, CD80, ADCK1, KCNA3, TAF6L, DKKL1, CFAP68, TACC2, PACC1, TEAD1, VEGFB, COX6C, RNF112, L3MBTL2, TIGD4, CITED1, ABCC10, IL6R, SYK, NOTUM, C1orf56,
MAN1B1, ANKHD1-EIF4EBP3, SHROOM2, MIR9-1HG, ZNF670, VNN1, DHX32, TARS1, JMJD1C, RBM47, HARS2, PPP1R27, MGST2, PAQR4, EFCAB11, PHIP, SLC9D1, PDF, BEX2, CD96, STAT3, FBXO7, PTCD2, ETFDH, ATL1,
SERTAD4, TAF8, USP18, STOML2, SLC35F3, EHMT2, SLC12A2, DRC10, CREB1, CRYGS, EXPH5, SLFN11, TCP1, LPL, ZNHIT2, CNOT12, SOX15, CLPP, EXOC6B, KAT7, CERS6, MCUB, PAK5, TSHZ3, OR4K15,
MAGI1, IFT56, SMCO1, CSF2, GPR108, GREB1L, MCM7, RETREG3, DCTD, KRTAP10-9, ABRACL, GLIPR1L2, CASTOR1, SFT2D1, TGS1, FAM174B, ZBTB38, VCPIP1, UIMC1, ATXN7L3, NUDT8, ATXN2, EIF4A1, KLHL9, STK32B,
FAM241B, ATXN10, ANKRD10, TMEM38A, SYNM, MTTP, ZFAND2A, HNRNPUL2, CHD9, CGGBP1, DLX3, TMEM200A, MRPS17, EPC1, ZNF687, CCPG1, RTF2, STAU2, CTSG, SEPTIN2, H2AC11, ARL13B, YEATS2, EPG5, ARL14EP,
HSPA4L, GPANK1, ARL14EPL, STKLD1, ACAD11, PTPN1, PEX11A, PLD3, DNAJB13, DYNLT2B, DDX3X, IZUMO1, RBBP7, MT1A, SNRNP25, CEP170, TMEM87A, PRDM8, SLC27A2, HIF1A, CHCHD6, GALK1, POC1B-GALNT4, RAD51B, DNAJB8,
MTMR10, GTSE1, VTI1B, DSPP, ID2, NDUFAF5, TTLL9, BICD2, MSRA, NEDD4, SLC38A9, EMX1, SHE, HELB, DRC7, ATG10, MDGA1, NELFA, L3HYPDH, SIX3, CMAS, FXYD5, GZMB, IFIT3, C5orf34,
PPP4C, CCNB2, CXXC4, PGM1, NEIL3, ZC3H12A, PMPCA, MRE11, NBPF11, HMBOX1, MAPK8IP2, SLC43A2, PRCP, MED22, SMIM20, SPATA6, DIPK1B, DZIP1L, RBM39, CUL4B, ARHGAP24, OLA1, FOS, OPLAH, ARHGAP15,
RAB40B, AURKA, SEMA4A, RTP4, FRMD5, MAP2K6, PPP1R21, KNCN, STK3, STXBP3, R3HDM2, ANGEL1, NUDT5, TLE2, FUT7, PSMG3, FLNA, B3GAT1, NFE2L2, CRYL1, ABCB8, NDRG2, ZNF341, AKAP8L, CDC34,
ZNF384, LBX1, BAK1, ZNF185, TASP1, CD1D, ALDH2, TMEFF1, AKNA, EYA3, PIP4K2C, RUNDC3A, SAG, FFAR2, RANBP9, RAN, ZDHHC5, GTF2F1, ZNF789, PIAS1, P2RX7, GLB1L2, RNF19B, BCO2, DIDO1,
PLEKHM1, ANKRD36C, TRIB1, NEBL, TAF4, BHLHA15, ANGPTL4, GOPC, RPS27A, CDC7, PDK1, ABCF3, SMC6, MRPS30, LIN9, BUB1B, CHERP, FIRRM, PLAT, SPINT2, ZDHHC21, ZNF420, MGMT, PAF1, CRYBG1,
ASF1B, SERHL2, ZFY, NXPH4, SLC26A6, LENG8, PSMB9, SNRPE, TRPV3, ZNFX1, B9D2, AGBL3, INSC, MT-ND3, ALKBH3, TPM1, PC, SCN7A, LPAR2, ZNF763, AFDN, PTGS1, IL6, ATP6V0B, TOP1,
SRGAP2C, ALCAM, VPS50, LUZP1, B3GALNT2, DBT, METTL15, TRAPPC1, SETD1B, STUM, C16orf54, RBAK, ZBTB1, BAZ1B, AGT, ZNF19, MXI1, FTSJ1, JAKMIP1, SOCS6, ZNF148, SOS2, POLR2B, INTS3, MAPK11,
LRRC14B, ANKRD36, JMJD4, MOB4, ZNF430, ZNF682, MCF2L2, MLXIP, AKR1B1, IGHM, HAGHL, GTPBP3, TOMM7, LMTK2, TLR9, ELOA, EYS, UBXN7, CHRNA5, ACTG1, ABCB6, MAP1B, LARP1, PRKCZ, SEMA4D,
MRPL50, C2orf72, FAM199X, H1-4, DAB2, IGLV6-57, TRAF6, MAFG, OXLD1, SIGLEC8, HPRT1, CXCR1, NES, KLHL28, STAP2, KDM8, TMEM50B, DCPH1, CNTLN, AURKAIP1, CDC37, TGFBI, SNRPN, FLII, C2CD2L,
CSTF1, AJAP1, MTHFD1L, PDE4D, INTS4, TSLIG3C, RPUSD1, CEACAM4, ZNF287, GNA12, TMEM164, GIMAP2, ZDHHC18, XCL2, ZNF77, ZNF517, PDZD2, KIN, EIF3G, NHLRC2, SLC35A4, PITRM1, TRBV6-6, GAS2L1, RNF125,
SERBP1, ILKAP, USP54, PHF1, BNIP1, P2RX2, UBE2E1, MGST3, CLCC1, B4GALNT3, SPRY2, OXSR1, GIMAP1, PIK3R6, BHLHE40, UBE2S, PTPN4, MKNK1, GPR180, ZNF385D, ZW10, FZD4, DUSP10, CAMTA1, SLFN12L,
TMEM91, NIPA1, CAMK2G, SCAF4, SHKBP1, VAMP7, RASSF3, CXorf38, MT-ND1, YIF1B, EHD4, INTS14, TSACC, NUFIP2, SOX5, LHFPL5, MINDY2, CCDC134, TUBB2B, BCL2L13, EIF5A, MPL, FGF11, C4orf36, VAT1L,
MARCHF4, SLPI, SLC30A3, TRABD2A, PLPP4, ZKSCAN5, CUTC, MT-ND4, PI4KA, WWOX, MED19, HSDL1, MKLN1, GSG1L, SUGCT, NCOR2, STX2, SMARCD2, SPTBN1, SHISAL1, ZSCAN18, ENKD1, VPS26B, CSKMT, YIPF2,
ATF4, FGF17, MED26, CPNE5, ZBTB7A, TAMM41, ACAA2, IRX4, ECHS1, SCML2, CDKN1C, ZNF528, PSMA1, OTOP2, ATP10D, DNAI3, NT5DC1, RDH12, RPS18, TNC, TLN1, SCN5A, SRPK3, TMEM135, PRDM4,
UBIAD1, TBC1D32, PTMA, CHST14, GADD45B, MYMX, LRPAP1, RUSC2, CCL3L1, MSMP, CDHR2, PTPRA, SMIM35, EP400P1, SNRPD2, HSD17B11, BTN2A1, CCDC86, RBMS3, LSP1, SNX3, CSF3R, TXNRD2, RBM41, SLC18A1,
HLA-A, ACTRT3, REV1, CAMLG, TEF, BMI1, ATP23, FUNDC1, APPL1, G6PC3, ATP11C, HDAC7, C16orf89, KANSL2, OSBPL5, SEMA6A, ZFAND6, HK2, EDRF1, HPS6, ALOX5AP, MAP4K5, CEP78, MRPS2, CSF1R,
IVD, CTSS, RPLP1, ERAP2, SLC31A1, TRBV27, PMCH, MAVS, CENPC, THAP5, MDFIC, SLC7A1, SMAD7, ZNF544, DHFR2, NACC1, SMAD1, RPRD2, IFRD1, SLC35F2, CPD, ATXN7L1, S100Z, TDP1, CLDN5,
ZNF117, SYPL1, SDHD, VPS29, ERBIN, SYT5, ZNF514, POMT1, ZBTB34, NOCT, CD83, NBEA, SP140, BBS1, LRRC10B, LONRF3, ZSCAN25, CACNA2D4, ANKRA2, NFE2L3, FBLIM1, NDUFC2, FIG4, SMURF2, HAL,
PHETA1, CCR3, CORO1C, LZTS3, SPIRE2, ZNF211, APBA2, ARL4C, PDCL3, AAMDC, TFAP2C, BCL2, SIGMAR1, ANKRD24, COMMD3-BMI1, ARF4, KAT14, COA1, DHRS7, ANAPC16, SLC46A3, RPS6, RYR3, STON2, EGR4,
RRM2, STK33, DYNC2I1, STAT5A, CPSF4, RAB3A, VASH2, ABCD2, COX5B, HLA-DMA, BMAL1, SFSWAP, ATG14, MBOAT1, COMMD6, CLCNKB, MS4A4A, NOL10, KCTD17, ZC3H3, ARHGEF4, CFTR, TRAF3IP3, GOLGA7, MEX3C,
PCDH1, PLEKHG1, TOPBP1, RNF208, KLHL32, TMEM9, ZNF275, NONO, UBE2C, NLRC4, ERO1A, POMP, DPP9, AGL, ZKSCAN2, TREML2, BIRC6, MYCL, C17orf67, MYO16, PAICS, PCYOX1L, OBI1, KLHDC4, TCF24,
TP73, APOBEC3D, MMP23B, NLRP7, DCAF4, GRID1, EVI2B, STK17B, ZFP69B, TSHZ2, KIF25, FH, ZEB1, PIK3R5, TST, PAX6, MAP3K8, CASZ1, RAB2A, CBX3, VAMP2, ABCC8, LAMP2, OR10P1, ZNF692,
TNFSF13, GPLD1, BTBD3, ZNF251, PSEN1, WNT2B, HACD4, NUMB, RAB11FIP2, CBLB, SIRAL2, RP9, CST5, IFIT1, EEF1AKMT2, CRISPLD1, PLCL1, H2BC18, HNRNPH1, EPB41L3, RCC2, KDM1A, PEAK3, CEMP1, POU2F3,
DAP3, CD1A, NMUR1, NHSL3, TBX4, ZNF546, HNRNPDL, NOX5, FAM218A, PCM1, HOOK1, IMPA2, SLC66A2, TANGO2, ATF1, UQCC2, PPA2, CTNNA3, CCDC32, ANXA9, PLXNB3, SPC24, DENND2D, SAXO1, SEMA3G,
FAM114A2, SLC16A1, RGS22, ZNF281, MYEF2, HDAC8, TMPRSS4, ANKAR, SORBS2, CDK19, TAF15, KIF26B, C21orf58, MYO1B, LIN37, LNPEP, CHMP1A, RRP1, ISOC1, SF3B2, ELL2, CCDC102A, TOX2, SLC26A9, BSG,
PALM2AKAP2, C2CD3, MRPL48, CCDC74A, TIAL1, SGMS2, NPIPB2, GET4, DMWD, CAMKK1, WDFY2, TROAP, PSMB10, PDZK1IP1, P4HTM, R3HCC1L, WASF3, TRAJ34, NEGR1, KIF13B, ITGA11, PITPNC1, CALCOCO1, POLR3B, DNMT1,
BCL2L1, FAM174A, WDR20, MTF2, TICRR, MT-ND6, HPGD, WDR33, MED31, THAP4, ADAMTS3, NLRP4, RAD21, METAP1D, SKAP1, CSNK1G2, VLDLR, DUS4L, RBM43, INPP5D, BAIAP3, FBXO28, FKBP1A, RBM25, CHPT1,
KLHL13, DCUN1D4, ISYNA1, ANKEF1, IRAK4, AGTRAP, VIPR2, C6orf89, GPR171, DNPEP, SKIC2, OVOL2, YKT6, MRPS7, STARD6, ST8SIA1, TAF1A, FKBP1B, DNAJC19, PXDC1, CARD19, SPACA5, JADE1, CLASRP, PRG2,
HAPLN3, IL27RA, MYO7A, IFT20, PTPN14, SPIN2B, CNGA4, NELFCD, CDC14B, SCAF1, CAPG, MIS18A, ELAVL4, M6PR, PAQR8, ZUP1, CAVIN3, PIM1, GLYATL3, ADIPOR1, ZNF81, SEL1L, TCF4, MRPS10, CDC42EP3,
SNX21, RNF181, NSMAF, LDAF1, LOXL4, ZNF205, ACTMAP, SETMAR, TLX2, SERTM2, MRPL14, SLC38A12, ANG, FKBPL, BBS10, PTPN20, EVA1C, USP44, ZNF683, FAM168B, IRAG2, MAPK7, CYP4F12, BAG1, GRHPR,
AP3S1, SMC1A, CCDC74B, HEY2, CCDC187, HSD17B12, EAF2, POLR3A, SMIM22, TYW5, RAE1, PALS2, PARP16, SLC41A1, RNF220, CXCL8, ARPC3, MPV17, INSIG2, UBL4A, C22orf46P, TCP11L2, SLC9A1, DHCR7, WDTC1,
CFAP298, TUNAR, DCAF15, SLC52A2, SEPTIN10, MUCL3, TRBV30, COA7, EIF2D, DCAF6, CHCHD10, ZNF641, TMEM150C, ELF1, DHDDS, SPHK2, CDS1, RSPH4A, PMS1, RCBTB2, KCNA6, LMO2, NEIL2, NOL12, TPRKB,
TTC9C, PHACTR2, SFXN2, OCIAD2, ZSCAN32, HASPIN, NLRC5, POLN, VPS37D, BBS7, CLIP2, SEPHS2, MOV10L1, ITGB3BP, SVOPL, AOC1, CD82, SPARC, EMC3, TECR, SMYD3, MORN2, GNG3, TEKT5, HOXB9,
ZNF589, ABHD8, ACO1, SLC9C1, TMEM51, COA5, TAF4B, MEST, TRPC4AP, FCER1A, CFAP58, TBC1D19, PUM1, ACSL3, MAPT, RUNDC1, RAMAC, POLK, ZNF623, LRIF1, PANK1, CHAF1A, MRPL28, SBF1, OGFOD1,
SKP1, TPM2, FCRL5, LPGAT1, CFAP100, PRCC, FCRL3, SPP1, CCDC126, TTPAL, HNRNPUL1, BORCS5, MAP9, WWC2, DEMA1, TUBB6, THOC3, DMXL2, PURG, RAD51, CCDC43, TOMM5, CFAP157, DISP2, ZIK1,
AGPAT5, PAN3, CFAP57, SGSM1, BUD13, UBE2W, SPAST, CD81, TARS3, KIF3B, SCRN2, AAR2, MMS22L, DENND1C, SUSD6, OPA3, CGAS, SELENOF, ARHGAP10, IER3, DHRS12, CCDC61, ARHGAP31, DFFB, PIH1D2,
POLB, BZW2, TIGD5, NCF2, FAM184B, MAP4, KLHL18, LANCL2, INPP5B, GART, CATSPERQ, DVL1, H2AX, TTC36, CYBA, CA14, SWSAP1, DNAI1, RGS20, DPYD, GEM, MYO5C, ADA, DEK, CYREN,
SCRN1, WIZ, PDCL, ZER1, PI16, LETM1, AP2A1, CCNA2, NAP1L3, MRNIP, TYW3, EEIG1, HES6, CYP2E1, JCAD, MAP3K14, CISH, PCDHB3, METTL16, DHX58, CLIP3, TSC1, RNASEH2A, PHB2, ATP6V1B1,
NUCKS1, TRAJ26, PHKB, TOX4, SERTAD2, CNBP, TPR, RCAN3, BIRC3, SUN1, ASAP1, ALDOA, SACK1D, POMGNT2, COPB1, FKBP9, NDUFS7, SIGLECL1, CAMSAP1, SWT1, HMOX1, NEURL3, RITA1, IPO7, INPP5E,
MRPS35, FARP2, SPNS1, GCA, CENPP, LARP1B, CWF19L2, SESN2, ELAVL3, NDUFAF6, MTA1, MYL6B, SELPLG, ADAMDEC1, GCH1, SETD2, TAF2, GSPT2, CCDC28B, SPHK1, CHURC1, RFPL2, RABEPK, EXOC5, ZNF426,
TMEM161A, SMAD2, FAM170B, DLX1, TMEM254, PAM, SFXN4, ZFC3H1, LMAN2, MRPS12, EVX1, TMEM233, ZNF519, TM4SF4, ATRIP, TMED1, GVQW3, ADAM10, GALNT2, CD7, GBP1, DNAH14, PLAAT2, NUTF2, LIN52,
LSM7, ME2, SLC71A2, H2AC25, CHAC2, STAMBP, XTBD1, CXCL10, PDE7A, RPRM, GIMAP4, NIBAN2, ACTR5, ZFP36, MDH1B, MCMDC2, ME3, GMEB2, MEAF6, BAZ2A, C21orf91, IER5L, KYAT3, TPK1, PTDSS1,
SLX9, LNPK, GGT1, PDLIM1, ANKUB1, BSDC1, ITFG1, DHCR24, TMT1B, UCKL1, PISD, SGCE, RPS10-NUDT3, POLE4, FOXN4, SGK1, RNF138, UBALD1, ITGAM, TRAC, NECTIN1, TMEM52, RRAGA, CENPI, SLC35D3,
TRMT61B, EDNRB, XRCC3, C2CD4A, FHL2, FUT4, LRIG1, DORIP1, WHR1, NDUFA3, H1-2, NDUFS8, CNN2, RMC1, SMPD1, FBLN7, FLVCR1, DNAJC16, PES1, LRRN1, RPS10, HSPE1, XPO7, ANK2, AHSP,
AP5M1, SCUBE1, FAHD1, PLA2G4C, THUMPD2, CRABP2, PPM1L, SLC16A5, MACF1, MPZL3, ZIC4, ATP6V0A1, CLCNKA, CIITA, C19orf44, LANCL1, APBA1, PAG1, PLEKHB1, SPATA7, TRIP11, MRPS26, TNFSF10, BDH1, GSTM3,
APOOL, TRAPPC6B, TLE3, PHF6, PPARGC1A, ANKRD6, S100A14, IGLV4-69, ZNF587, LEPROT, CFAP107, AFG1L, MTPN, CCNYL1, RALGPS2, HAUS7, GDF9, DIP2B, EPHA7, VBP1, ZMYM2, CLIC3, ASH2L, CYP2S1, GLI2,
IRF8, VDAC2, SLAIN1, CMTR1, H2BC5, TMEM109, TIMM13, CAMK2D, STK17A, LMNTD2, LGALS8, CDK11A, GALNS, SNX7, URI1, ARV1, PKN2, CDC42BPG, H2BC21, NKX2-6, UBAP2L, UBXN2A, IFT122, NUP98, CISD2,
SLC14A1, TEN1, BCDIN3D, MAP3K20, CNNM3, CCDC9, WEE1, PTCH1, FJX1, MAPDA, XBP1, NUDT15, TRIM36, POLA2, WDR36, RESF1, DCUN1D5, SCARB2, ENTPD4, DHX37, GTF2H1, TCTA, PPP1R13L, PGAP2, HDGF,
ARSG, B3GNT2, UQCR10, VMA22, FTL, ATP6V1E1, KCNQ1, KLRD1, NLRP3, ITGB1BP1, MRPL13, ZC2HC1C, SH2D7, ZNF280B, N4BP2L1, OR2V2, SERPINB8, SPCS1, TYMP, AREG, CANT1, SLC49A4, TRAJ48, MADD, FLT4,
SPRING, HAVCR2, ZNF713, TLK1, FOSL1, CELF1, TTL, CD247, XPC, TNIP1, RSPRY1, UGP2, WDR25, IGLV1-44, TP53BP2, CDKL5, CSHL1, VPS39, LTBP2, ATP5IF1, TMEM167B, EEF1AKMT4-ECE2, TAF10, FAM3A, SLC30A4,
PAFAH2, LRRFIP2, RACK1, RAB29, TRIM8, ARHGEF6, CYTH3, EGFL7, SLC12A9, VMA21, MORN5, MTMR4, ZNF543, KIF13A, MDN1, TCF3, C1orf162, PTPRF, FLYWCH1, FOXJ1, ZNF385C, MCFD2, LRG1, SUCO, SLC36A3,
C2orf42, NRBP2, TRAV13-1, AGPAT1, UBE2B, FAM78A, GABARAPL1, BLOC1S2, YES1, RPL13, CHLSN, KPNA5, SIRAL1, AHSA2P, FUT1, PBLD, TMEM223, MAD2L2, LAP3, PPTC7, ASPHD1, PPT2, RTN2, THOC2, AFG2A,
C12orf57, ZNF696, TMEM203, FAM120C, ZNF624, FHIP1A, GPR176, FLCN, DDR2, FBXL2, VWA7, FASLG, TMEM121B, QPCTL, ATAD2, ADSS1, YPEL2, DCDC2, ANKRD33B, CACNA1F, SEPTIN5, VEZF1, USB1, TIMM8A, ZNF410,
GJB6, CBX5, IL12A, LOC102724159, CHMP1B, NECAP2, CDC42EP4, GLI4, CCDC106, AFF4, MVP, TULP4, DNMT3B, RPP14, ZNF524, RAB5A, SLC17A5, CMSS1, SMIM29, SYNJ2, SNAPC4, SACS, NEUROG1, PSAT1, TUBA1A,
WAC, ORC1, CCSER2, MMUT, ZFP62, SF3A3, CAMTA2, CKAP5, THSD1, TIGD1, AEN, SFTPC, LYPLAL1, AP4B1, MFAP3, MON1A, BBS2, CBX4, VSIR, EEF1AKMT1, RAB33B, SLC50A1, TXNL1, STX5, MAGED2,
TBCB, RPAP1, FBXO21, PTGES3, PRRC2B, ZDHHC8, FBXO5, MEA1, ZDBF2, MYL6, GINS1, BIVM, FRMD4B, SPAG5, UBE2R2, ZNF146, LRRC75B, MYOF, APEH, ENSA, DEPDC7, TRBV20-1, PCSK5, ANKRD42, PSMA7,
ARFGEF1, BLOC1S4, CHTOP, SLC8A2, UCK2, DCP1A, HJV, CLK3, ENPP2, CHI3L1, NANS, DIP2A, TMEM201, SIX2, SOWAHC, SYNDIG1L, DENND5B, GPD2, EPB41L4A, RNF166, SMIM14, CES1, SLC35F6, TMEM35B, FREM3,
PNCK, PLOD1, AKAP9, NGRN, MICU1, EFCC1, IGLV3-21, STIL, ZNF780B, SRPRA, EFHC1, MAP1S, CDK5RAP3, YARS1, ATE1, TRIOBP, ATP6V0E1, SAFB2, KANSL3, PDHB, FZD7, RHPN2, EHD1, AGPAT4, ZNF106,
FSBP, ARL2BP, USF1, LMO4, HAUS6, XKR9, LIMA1, ANKRD34A, YWHAH, NLRP2, ROGDI, SLC35E3, HHATL, ETS1, NXN, ABR, C19orf47, SAT2, COX5A, SPATA24, FGFBP3, SLC27A1, CIAO3, NEK7, MPHOSPH6,
SRA1, THY1, IL31RA, MYMK, RRP7A, ENPP1, TRIM9, PRDX5, CREM, GLS, CCDC8, CNTROB, ZFPL1, ATXN1L, CEP68, TRAJ61, ZNF629, FBXO9, TSR3, SLC7A7, MTG2, SCAF8, ITSN1, GIGYF2, PRR5-ARHGAP8,
CMC2, C1RL, CC2D1A, ARL1, TSPOAP1, OSTM1, HDAC5, RSAD1, ATF7, CBX6, LYRM7, VRK3, OLR1, AMPD2, NUDT3, CACNA1E, BAALC, DOC2A, TMEM106B, MT-ND2, PSTPIP2, COL9A3, LSM6, MRPL36, TNFAIP6,
RAB6A, SNX10, KMT2A, MPHOSPH10, BTBD2, MORC2, DMAP1, RNF126, SFN, TPCN1, NFS1, ASB9, FCRLB, DRC1, SLC9A4, KIFC3, ADGRF3, LRCH1, RBP5, UBA52, CRAT, PRDM1, SPATA20, DPY19L2, PRDX6,
MORN1, GSTO2, PCYT1A, TLCD4-RWDD3, KIAA0040, PROSER1, SMG1, TAOK1, ZNF608, PM20D1, OSTC, LIN28B, PCID2, TRIM5, NCOA5, NAP1L2, RHEB, LRRC40, DEPDC5, LPO, PRRC2A, ADHFE1, IGHV1-24, CDKN2C, ZBED5,
ACYP2, SLC2A12, GRM8, SUCLG2, DCP1B, ADAMTS10, BCL2L12, ACRBP, FMC1, SMIM5, SLC15A2, SPESP1, FAM178B, LRRC8B, FNDC5, MBLAC1, EFL1, KAT5, RAC1, UNG, IFT81, NMT2, MISP3, SLC39A5, SNAP29,
P2RY6, MLXIPL, ARID4B, ELMO1, TMF1, SNAPC5, TEPSIN, EEF1E1, CCL27, RASGEF1B, JTB, NUSAP1, GABRE, SPRY1, HSPA1L, CIB1, HSD17B13, PDCD1, RIOX1, DNTT, PIWIL2, ZNF263, EMP3, SLC25A23, INAFM2,
DOK2, ETF1, GBX2, BICRA, RPS26, KIF5B, ABCA6, MRPS5, TSLIG3B, GAB1, CPNE8, HCFC1, DMAC2L, DCT, TNPO2, INIP, PUS3, APH1B, RBM20, SCN2A, JADE2, FAM76B, SLC5A6, EML3, NOXA1,
TMX1, LAMA3, PODXL2, NCAPD2, GATA2, RUNX3, MAT2B, ATP6V1G1, TPI1, SPA17, PRAG1, LHX9, APOL3, COL1A2, CLMN, CALML4, SINHCAF, STK40, FAM107B, KBTBD8, HINT3, GSS, FAM3B, USP2, SKA3,
U2AF1L4, KLHL8, PTPRO, PRPSAP1, PLXND1, RRP12, MRPL10, UCHL3, FAM8A1, TOR3A, TSLIG2, MCM6, ZNF738, ERLN, ANKFY1, PLXNC1, ZNF334, RWDD3, HEY1, APBA3, HS3ST3A1, ATP6V1H, DRC9, PPP6C, CKAP2,
H3C1, CSF3, METTL2A, ETHE1, TRIM56, ZNF563, SLC25A3, PSCA, MCEE, GRIFIN, RHBDD3, PSMC6, WDR81, RPL22L1, SUPT3H, TRIM65, CENPQ, KDM4A, GNLY, PDZD9, BMF, NAMPT, ZNHIT6, TMEM213, ZNF322,
PPOX, SHC4, H4C1, CR1, CD300LD, SPATA2, IL17RD, ANAPC15, ST3GAL1, KCNC4, NUP37, ENOSF1, CDON, RASA2, ARX, B2M, DNAJC18, AGBL2, DCLRE1C, WDR83OS, IRF5, TMCC1, OCLN, RECQL, CXADR,
SLC22A15, NDUFAF3, GNAI2, TNFAIP8, TCTN2, BTBD8, USP41P, IQCB1, FAM184A, MYO1C, DPP4, IGHV3-7, SCAMP2, CFAP298-TCP10L, POU2F2, UACA, PHLDB3, MAST2, ESRRA, FHIT, SCAPER, AIF1, TAF5, BACE2, ZNF266,
IL2RA, SENP3-EIF4A1, PNMA8B, ASB3, CNPY1, GSDMD, LIG4, POP4, EXTL1, LRRTM3, FOLR3, FITM2, SPG7, TBPL1, ZBTB8A, RPL18, MYL12B, GAL3ST4, CRTAP, RAP2A, DDOST, SLC7A6OS, NRN1, VAV2, CCDC188,
RTF1, RASGEF1C, PFKFB2, IGKV2-30, ZBED1, SLC22A23, ANKRD52, IGHV1-45, NAA25, FANCD2, RORA, AIFM1, IFITM1, PARP6, SASS6, COQ9, GTSF1, SIRT1, EPB41L4B, ZNF429, EXOSC4, SSNA1, VEPH1, CD274, CYB5R1,
KANSL1L, ZNF439, SLC35B2, COMMD2, CTXN1, C19orf81, RELL2, TNNI3K, TRAJ54, DTX1, LRRC17, GATM, PPIH, MALRD1, CCNL2, MERTK, COX10, RSKR, CRTAM, HOXD12, VSTM4, WDR70, MANBAL, SYAP1, LY96,
MOAP1, CD34, ZNF404, GHRHR, TCL1A, HIRIP3, ADAT1, TMEM115, RPL23A, LILRA5, SNX14, MAN1C1, ORMDL3, CTSC, RBM19, CCDC85C, DYRK3, MRGBP, IFTAP, ITPRIPL1, TMIGD3, PPP2R5B, RHBDD2, INTS5, TPM4,
GBP2, COQ8A, SHC1, KLHL21, F2R, UBR2, PSMB2, TCEA3, CCP110, AGTPBP1, EXOC7, DERL2, LRRC3B, CDKN1A, PLCXD2, WNK1, SMU1, MTREX, UQCR11, CBL, TXNDC12, LRRC14, DNM1L, TTYH3, RAET1E,
CYSLTR1, BIVM-ERCC5, UBOX5, IFNA2, IER3IP1, TMEM259, FCAR, TAS1R1, PTCD3, CD151, ANKRD39, CNN3, CYRIB, THYN1, DERL1, LRRC32, ZNF177, MIEF2, CDKN1B, EGLN2, SDK1, H2AC4, MLYCD, AMFR, NPY,
EVI5L, GDAP2, SMTN, TBC1D22B, GOLPH3L, FBP1, DBF4, MDFI, RALGAPA2, AGRN, RPS4X, RAB7A, AHRR, TRIM47, BABAM1, ITPR3, AP1G2, FAF2, CCDC38, SAMD12, THOC6, OOEP, CLOCK, NUBP2, TNS3,
VIRMA, YIPF3, GNPTAB, LPCAT1, ANKHD1, VPS36, WDHD1, PFN2, KLHL25, LAMA2, GCLM, IGHV3-23, SELENOV, KRT15, PDS5A, SMC1B, CAPS2, ZDHHC13, MPZ, MSLN, ADRA2B, GNAT1, OSM, TRAPPC11, FAM78B,
ATP5F1A, FYN, MEFV, ACSF3, PLSCR3, CYP4B1, PRIMPOL, PIK3CG, C11orf21, KIAA1671, TMEM272, TMEM42, SLC33A2, AJUBA, ZBED6, GIN1, DPF3, SLC22A5, NCAM2, INO80D, NUFIP1, SMOC1, BHLHE23, TAPBP, NCOA2,
BCKDHA, PLD6, PAN2, SKIC8, XPOT, STPG2, NUDT1, LRRC8D, NPRL2, SNX18, UNC5A, FOXP1, PCTP, BPHL, TMEM186, TRBV19, FGF16, ZNF841, NEK11, SHMT2, RSPH14, ZNF518A, PECAM1, ERN1, ACOT8,
CDC25B, HECTD4, CDCA7L, UBE2D2, EYA1, SKP2, NR2C2, RNF157, TMEM139, COLGALT2, STK24, MRPL43, PLK3, ARHGAP11A, CCDC51, PRSS46P, SMIM10L2B, TF, STK32C, WIPI2, BBS4, SDHB, CD2AP, UQCC3, RBM15B,
P2RY10, CTXN2, RDM1, SH3RF2, ARHGEF39, MITD1, ZFYVE27, SFR1, TMTC2, EFS, SMARCC2, IFI35, SFXN1, DBN1, COL13A1, PFKL, PPP2R3B, MAP3K21, PSTK, BARHL1, IL3, SLCO2B1, NUP85, TSPAN18, MAGEE1,
MRM3, C9orf43, SMIM7, CSNK2B, VCPKMT, TUBGCP4, ARPC1A, AQP7, KLHL20, NFATC2IP, AZIN1, EXOSC6, IGKC, HDAC2, ZNF688, CDK5R1, OTUD7B, NR4A3, TAF1D, PABPC4, NSUN6, MCEMP1, KIF11, ITGB3, PARP8,
ATP2A1, RRAS, EHBP1, MARF1, PSMC3, INO80B, ATG5, CD3E, IARS2, ME1, PRRT3, PTPN9, WDFY3, CCDC157, SART1, RGS16, RALGAPA1, FNDC10, ZSWIM3, TMEM121, TRIM66, DDR1, CAPN14, METTL27, MT-CYB,
TMEM198, OAF, PSME1, ANXA7, MKX, C5orf24, SDAD1, ENTREP3, CFLAR, MVB12B, RFLNA, SLC2A13, RGS9BP, CEP76, MYRIP, SIX5, LOC441493, FBXO42, NUCB2, SLC30A9, TMEM234, CCDC150, RBPMS, GLIS1, MXD1,
PLK2, ZNF551, ABCF1, UBE4B, PDIA5, ZNF549, FBXL8, TSEN15, STC2, ATP5PB, SRPK2, MRPS21, BFAR, NEK9, DCAF17, TRIM35, SPIB, SIRPB2, RAB1B, RAB10, MRPL12, MACO1, ANO6, KLF3, COX6B2,
DGKZ, HOXC9, CALR3, GUF1, KANSL1, FNDC11, LRRC59, AMN1, PODXL, SMIM24, SDF4, C5orf22, RTCA, RHBDF2, IGF2BP3, ASPHD2, UBXN2B, ZNF554, DNM1, ANKRD12, NHS, GRB2, TLL2, NFYB, MKS1,
IPO8, MMP17, RAD51C, MYO1A, ASCL3, CPLX1, SAXO6, HMGCS1, IGHV2-70, C1orf54, TRAF7, PELI1, ARRB2, ZZEF1, CEP85, FEZ2, ALOXE3, HSPD1, DPCD, TK2, KLF13, METTL9, KCNA1, MAP7, CCL3,
ERGIC3, KDM5D, ELL, IFT38, LRRC63, SPIDR, ACAP3, NELFE, ZNF649, LRCH4, USP39, ERFL, TRAF2, AP3S2, PRSS3, STK36, FPGS, ZNF740, ARHGAP25, GMCL1, NOS3, BUB1, LILRB1, TBC1D20, ST8SIA2,
AKAP1, RBMX2, TMEM101, CMKLR1, KRT2, MTCH2, KIF1B, ZNF32, ATP13A2, SMDT1, PABPN1, CSTA, RPS20, RSRC1, VDAC1, PRPF4, ITLN2, RBP1, PDE7B, RAD23A, ZNF561, BRD1, ORAI3, SLC35F4, MGLL,
RYK, VPS13C, ZNF24, ZNF562, DYNLT5, CEP112, NKX3-2, BORCS7-ASMT, DUT, PPM1E, MBNL3, OSBP2, LRRC75A, CD48, DR1, LYSET, MESD, RASSF8, KCTD8, TOM1L2, LURAP1, CAVIN2, GZMM, TRAPPC13, PARP12,
NR1H2, PRKN, KCNG3, RBMXL1, TIMP2, RTN4RL1, TMEM232, SPTLC1, STK38L, TES, PRKAR2A, CYB5A, TBL2, LIME1, ENTR1, MOSPD3, ALKBH1, CAMSAP2, OXNAD1, PSMD3, HOOK2, PHGR1, SLC16A11, ZMYM3, HOXB7,
CRLS1, THOC7, ZNF568, GFOD2, FERMT2, WNT5B, MSANTD4, CD28, ATF7IP, LPIN2, ADA2, ALMS1, RAD9B, CNEP1R1, APOC2, SHPK, LIMK2, NLGN1, CUL2, GALC, CDHR1, VPS26C, PGLS, SPATA31G1, CCDC28A,
CYP26B1, FES, C3, MTAP, THBS4, BRAT1, BCAR1, NCSTN, TMBIM4, CDCA2, HIBCH, HDAC10, ULK1, ASRGL1, TNIK, BLOC1S1, PRKRIP1, EPOR, AFAP1L2, REXO1, PPP1R1A, MTHFR, TMEM74, DEGS2, ARHGEF1,
SEPSECS, PRSS16, B3GNT4, TDRKH, NDUFAB1, TSPYL2, CDIPT, ZBTB16, GTPBP6, MFF, SPDYA, ASTL, AKTIP, TMEM14B, BCL2L14, BDH2, RGMB, HTR2B, THSD4, ZNF684, CKB, DNAJA3, BICRAL, SOX10, ADGRE3,
DGCR2, TM9SF3, GNG7, TMEM221, UBE2H, TNS4, C1orf52, HAS3, MLST8, GH1, PRR11, ZNF415, SEMA3B, CCNI, P2RY14, WDR27, CNR2, METTL3, CRISPLD2, TSPYL4, IFT46, H2AC21, ZNF665, ATG101, HS6ST1,
TRIM41, C8orf82, LRRC37A3, GGA2, MYADM, MXD3, APAF1, CATSPER1, PIEZO1, NBR1, SNTB2, MX1, FTSJ3, CLK4, COL1A1, NFIL3, DLST, NSMF, NOP2, TRIP6, FBXO25, SOX8, GNPDA2, MRPL27, CAMK2N2,
MUL1, AFF2, USP25, TRGV10, KRTAP16-1, MCM5, ZNF788P, KIF18A, TLE1, BLVRB, DNAJC21, ALKBH7, ZNF594, TMEM170B, B4GALT6, PTPN23, KIF2A, KPNA6, MTOR, IGHV1-18, GNA15, TMEM253, MAT1A, WDR5B, NDUFV1,
PRSS2, TESMIN, CCDC198, SF3B3, RIOK3, GNPNAT1, NPFFR1, ACOX1, DCTN2, HMGB1, SCLT1, SUCLG1, DUSP6, ANTXR2, STT3A, LHFPL1, PHYKPL, WDSUB1, POU3F1, SLC25A36, CRYBG2, MYO5A, IGLV7-46, CEACAM1, GPALPP1,
JAM3, NME7, PGAP6, IGHV3-30, LARGE2, NCF4, FBXO38, CTDNEP1, SEC24B, ABHD2, PCBD2, RAB32, TLX3, PTGFRN, MTURN, CDK5, IKZF1, COP1, WHRN, DENND2A, CPVL, NUDC, TFAM, TMEM43, C11orf24,
TAFA2, GSTM2, KDR, TRMT13, ALK, MAN2A1, RNF146, FLAD1, FSIP1, LTBP3, PPP3CA, RCN3, BCAP31, NR4A2, NUTM1, ASB8, PRRT2, SFTPA1, SAMD14, LYRM2, MYOM2, MAP3K3, ARHGEF16, MYO3A, CHST4,
MIS12, RAC2, KIAA1217, CP, FGFR1OP2, GGPS1, DISP3, PLEKHM2, USPL1, IL17RA, ROPN1L, TXNDC11, TXN, IPCEF1, H2AZ2, SLC7A2, BCL6B, NDC80, ZNF460, CLDN1, IL15RA, HSCB, ARHGAP32, DOLPP1, XDH,
GATB, E2F5, PTPRJ, ZFAND3, HIF1AN, JAK1, KRTAP12-4, STRIP2, PGBD4, GALNT4, PAK6, MIF4GD, ESAM, KCNK10, IGHV4-28, ZNF416, ATXN7, SLC39A8, MARK2, RBM5, PUSL1, UQCRB, SCOC, BBLN, LARP4,
MBTPS1, FANCL, DIAPH3, CANX, SMIM36, BID, FBXL4, KCTD20, YJU2, POLR2C, MAX, PLEKHA1, REEP5, MAIP1, PLEKHM3, TNRC6B, DDX1, ZWILCH, RANBP2, SLC4A1AP, RNFT2, NIPSNAP2, HEBP2, MRGPRX2, AIFM2,
SGO2, CCNI2, EMILIN2, ITGA7, OSTF1, GLG1, TWF2, PER2, ERICH3, DMRT2, SMARCAL1, KRT77, PBDC1, IRX2-DT, BOD1L1, TMEM231, ZNF419, ZNF596, ZNF710, COX6A1, FOXB1, SLC5A3, MPRIP, NTN1, CAPZB,
GRAMD1A, CERS2, GPBP1L1, NANOS1, FBXO10, FOXS1, SMPD3, DENND3, SLC38A3, DLG5, WBP4, SERPINI1, PURA, MRPL42, USP27X, DDX23, TRIP4, TENT4B, KPNA1, TXNDC15, PPM1A, NFE2L1, ZNF274, LRIG2, ENOX2,
ARPC5, ZNF891, HBD, DCXR, ZNF691, NLRP11, CEP85L, FEM1C, SH2B3, DKFZp434P228, ZFYVE26, IL12RB2, RBM45, PHOSPHO1, PIGC, TMIGD2, GADL1, LTV1, WBP2, ZNF436, ADGRG1, ZAR1L, SMIM33, YTHDC2, MKI67,
SIX6, SRBD1, SUPT5H, OR10T2, LIN54, FCF1, PPM1D, ZNF488, SMIM10, TTK, EMC2, ANGPTL2, CENPBD1P, ABCB9, RBIS, LDAH, SCARA3, FA2H, VPS54, SUGT1, ZNF774, PNPLA2, POLI, MSH6, TMX3,
DPY19L4, SGF29, COA4, PRMT6, TRABD2B, GSX2, COL4A3, KRAS, CARINH, UBAP1L, USP12, GDAP1, TIMM23, OSBPL1A, HYCC1, CYP11A1, CLCN5, REXO4, ANKRD53, MPPED2, KLHL26, ITPKB, EXOSC8, ZNF567, TMEM273,
FOXO1, ZNF254, UCP2, GOLM1, FAM151B, NSMCE3, PPP1R12C, ATP6AP1L, JAZF1, TBC1D4, TPPP, CCNE1, TMEM176B, ITGB2, FANCA, LMLN, BRD8, CCAR2, NUP214, LOC112694756, PTBP1, FBXW2, TMEM14C, LYG2, PTPRD,
SMAD9, CHRNE, ZFYVE21, CD6, PRSS33, ATP6V1G2-DDX39B, MLLT1, SLC7A6, ITGA2B, LRRC4C, TNRC18, ZNF133, ZHX1-C8orf76, DHPS, LCN15, BRWD1, ACTR3B, TAP1, NPTX1, BUB3, TMLHE, TMEM163, RGL1, TRDV3, CCDC33,
IL16, USP35, ATP13A3, OVGP1, SYNPO, P4HA3, FBXL13, MTA3, FHIP2A, PPME1, MAP3K12, SFXN5, CCNP, TMX2, ACBD3, ZBTB20, USP15, FMO5, TRAF5, FKBP5, GAK, WDR47, AGA, MT1G, GSTO1,
RABAC1, PLAGL1, FAM162A, SEPTIN1, SMYD4, ACSS1, OBSL1, OASL, MFAP3L, BCORL1, ACE, TUT4, AHCYL2, RBSN, FYB1, PEDS1-UBE2V1, HCK, CLN8, TSTD3P, TRAJ21, KNTC1, EIF2AK4, PPP1R10, MRPS23, SLC3A2,
FKBP3, SAP30BP, CCDC138, DNAJB9, ATG2B, PVR, INSL6, COG5, CARMIL2, EOLA2, TOMM34, AMER3, SLC9B1, TMEM202, ADPRHL1, RENBP, BRCC3, ADAM23, GPX4, NNT, ESM1, SPTAN1, ARSB, GUCY1B1, IL17RB,
DARS1, RLN2, PYGB, FBXO46, EIF3J, NRF1, HDGFL2, GPR85, ANKH, RAI14, SLC38A2, CLYBL, EHF, TGIF2-RAB5IF, SLC30A2, FGFBP2, TLCD3B, XKR6, NRXN2, MLNR, NFKB2, NDE1, TNFRSF11A, MOSPD1, USP37,
ZNF584, EDEM1, CYP4V2, RPL41, FTO, NRDE2, ASB2, ACOX2, HLA-DQA1, ADCY6, PCIF1, ART5, KCNH8, RASL11A, CCDC184, MAGEF1, LILRB3, ZNF256, OBSCN-AS1, FANCI, TNPO3, CXXC5, FBXL20, TTC14, MED29,
FUBP1, PCBP2, MT2A, TIMM9, SMARCA4, RHOA, LHPP, LMNB1, PMVK, ATP6V1G2, CETN3, RBM14, LRRIQ3, ARPP19, CNBD2, SRF, NT5M, GPS1, HCN3, GPSM1, PCYT2, SACK1H, BMP3, HIPK2, ZKSCAN3,
GAL3ST3, PLCB2, ZNF658, NLRP12, SMARCA5, ABCE1, INVS, REXO2, R3HDM1, FBXO36, SMS, PTPRN, SHFL, TRAV41, AK3, AIM2, TRPC5OS, PRAP1, NOP53, TMEM45A, ALDH1A2, PCBD1, ZNF292, ITGB5, VRK2,
NSUN2, SUV39H2, MBP, EPOP, RAMP1, NAALADL2, APMAP, TBC1D9B, SLC9A2, NRL, SNAPIN, ZNF709, TM9SF2, GFER, TXLNB, DDIAS, HRH1, ASB6, TMEM87B, SESTD1, ZSCAN9, GAD2, FBXO32, KAZALD1, ZSWIM6,
MMGT1, SOCS5, DEDD2, ZNF398, CFAP418, MORC3, FNTB, DPF2, GLRB, DPP10, LTBP1, H2AZ1, GJC1, CTHRC1, SYNE1, SVIL, EIF1AX, OSGEP, HTATSF1, UBL5, NSUN7, MDK, LPCAT4, CPSF6, AKAP6,
NBPF9, ASGR1, TP53I13, ZC3H12D, ACKR2, WT1, HSPBAP1, SUPT20H, CD93, MBD1, KHDC4, CYBC1, SPSB1, RUNX2, VPS51, FAM149B1, PJVK, KRCC1, PSIP1, SLC66A1, MMS19, PARK7, HSH2D, ANKRD20A8P, ELOVL6,
UBXN10, S100PBP, GDPD3, CENPA, TTC7A, TFCP2L1, SON, SH3GLB1, WDR17, MSN, CPNE1, ESYT2, SOCS3, KYAT1, GDF11, TTC21B, EFTUD2, LAMA4, TRAPPC2L, SLC10A4, PCDH9, CYBRD1, EZH1, SMKR1, YY1,
ZBTB10, NMD3, EXOC8, PTOV1, OXT, EFNA4, DLK2, IGDCC4, THOC5, NAV1, CHAC1, UQCRQ, CFAP95, GSN, CDR2, S100A12, TREX1, TTYH1, NGFR, PTPN22, FSD1L, CCL21, BET1L, FRMD6, KLF10,
ZNF75D, CHST12, LPIN1, RAB26, RHOBTB3, KNL1, FZD10, SRGAP2, ATP7A, SYP, ZNF574, INTS15, MTHFD2, GPBP1, PDE10A, RPL10A, RNF151, TRAPPC3, SLC35G6, KIAA0825, METTL8, STBD1, PSMB7, ACACA, CLIC1,
ORMDL2, ARHGEF10L, PPP1R18, CRELD1, EPN1, TRAJ50, PDCD2, CHRNA1, EML2, KBTBD11, CCT3, RPL14, LIN7B, PYGM, CHST3, PLEK, PLA2G1B, YARS2, TAF7, IFT70A, NSG2, KCNN4, NINL, ADISSP, EFHD1,
AZU1, GSR, DIAPH2, TMEM45B, IFT57, NAV2, ANGPTL6, RRAGD, CASP10, ARL5B, APPL2, CDNF, POLR2D, LRRC56, GNPTG, HSD17B7, FBXO6, BTN3A2, RNF114, SIRT5, TMEM192, TMEM67, MT1F, INPP5F, ELP4,
BTN1A1, STX10, POU4F2, SLC34A1, KRABD2, TMEM8B, ATP1B1, SH2D2A, REN, ARF6, SF3B6, TELO2, PEAK1, ARHGEF19, TEX30, SNAP47, ALG2, ARHGEF28, RNF214, NGLY1, ARMC10, FOXO4, PEX39, HOXA13, NKD2,
ZFYVE16, HAGH, ARRB1, WASHC4, CRKL, IGHV3-64D, YTHDF2, CENPF, ZFTA, PORCN, ABCB7, STK11, ABHD4, SIPA1, PLEKHF1, SERTAD1, DEGS1, UBFD1, MPND, ADAM15, SETX, TGIF1, BCAP29, ITGB1, ABCD3,
ELOVL1, DIMT1, HGFAC, MYDGF, EDN1, GATAD2A, HNF1B, HS2ST1, STAG1, LYPLA2, SDR39U1, PHLDA3, MPPE1, GRAMD1C, RECQL5, AGFG2, SMIM13, EDEM2, MARS2, NDUFB7, TLR4, KDM3B, PNKD, BTF3, GGA1,
PGPEP1L, P2RX1, P2RX4, CLIP1, TRPV2, CD19, PSPH, GOLGA4, NDUFA9, RPL21, RPS6KA2, CRTC1, IK, LAMP3, ZNF761, TTC16, CDKAL1, TBC1D17, TAOK3, PRR15, KATNBL1, ZBTB5, CARMIL3, TMEM132D, PIP5K1A,
GSPT1, SPTBN4, TRNP1, PEX12, SPOCK3, AOPEP, RPL39, ACSM3, BRMS1L, NIF3L1, STXBP4, TRAV5, CCR5, TTC39C, MELTF, ATF7IP2, MCCC2, KIF3A, HMG20A, GID4, NUDT22, CCN1, HHIP, FAM227A, SKA2,
SPDL1, LURAP1L, PAGR1, OTUD4, MRPL44, GSTZ1, TMEM267, MBTD1, ITGAE, PALB2, LAT2, CLTC, CDH2, AVEN, TTC9B, KCNQ4, RASGRP2, APLP2, BLK, NFATC4, SELENOS, LSS, CD68, GFUS, C17orf58

Transcription factor: MYB (MYB proto-oncogene, transcription factor)
